k16
Homo sapiens, Harmonizome dataset GeneRIF Biological Term Annotations

Set type: biological term
Association: gene-biological term associations from literature-supported statements describing functions of genes
Measurement: association by literature curation

Genes (8):
DPP4, H4C16, KRT14, KRT16, KRT17, KRT6A, MKI67, TCHH
